Organism: Mus musculus
Source: Enrichr library MGI Mammalian Phenotype Level 4 2024
Set type: genes associated with a phenotype
Resource: http://www.informatics.jax.org/

Genes (25):
Prdm5, Atp6v1h, Col12a1, Col1a1, Trip11, Tnfrsf11a, Csf1r, Sparc, Smpd3, Kl, Fig4, Pthlh, Sost, Csf1, Tmem64, Tnfrsf11b, Nf2, Gnptab, Ibsp, Alpl, Islr, Id4, Creb3l1, Cthrc1, Eif2ak3

Set: Abnormal Osteoblast Morphology MP:0004986
